# KEGG_DNA_REPLICATION

Organism: Homo sapiens
Source: MSigDB 2026.2.Hs, KEGG legacy pathways

DNA replication. A complex network of interacting proteins and enzymes is required for DNA replication. Generally, DNA replication follows a multistep enzymatic pathway. At the DNA replication fork, a DNA helicase (DnaB or MCM complex) precedes the DNA synthetic machinery and unwinds the duplex parental DNA in cooperation with the SSB or RPA. On the leading strand, replication occurs continuously in a 5 to 3 direction, whereas on the lagging strand, DNA replication occurs discontinuously by synthesis and joining of short Okazaki fragments. In prokaryotes, the leading strand replication apparatus consists of a DNA polymerase (pol III core), a sliding clamp (beta), and a clamp loader (gamma delta complex). The DNA primase (DnaG) is needed to form RNA primers. Normally, during replication of the lagging-strand DNA template, an RNA primer is removed either by an RNase H or by the 5 to 3 exonuclease activity of DNA pol I, and the DNA ligase joins the Okazaki fragments. In eukaryotes, three DNA polymerases (alpha, delta, and epsilon) have been identified. DNA primase forms a permanent complex with DNA polymerase alpha. PCNA and RFC function as a clamp and a clamp loader. FEN 1 and RNase H1 remove the RNA from the Okazaki fragments and DNA ligase I joins the DNA.

Members (36):
DNA2, FEN1, LIG1, MCM2, MCM3, MCM4, MCM5, MCM6, MCM7, PCNA, POLA1, POLA2, POLD1, POLD2, POLD3, POLD4, POLE, POLE2, POLE3, POLE4, PRIM1, PRIM2, RFC1, RFC2, RFC3,
RFC4, RFC5, RNASEH1, RNASEH2A, RNASEH2B, RNASEH2C, RPA1, RPA2, RPA3, RPA4, SSBP1

Exact source: hsa03030
